Organism: Mus musculus
Source: TransmiR v3, ChIP-seq

Level 1: binding at a predicted promoter (4):
mmu-mir-101c, mmu-mir-1191a, mmu-mir-12188, mmu-mir-8115

Level 2: binding at a promoter supported by high-throughput data (2):
- mmu-mir-324
- mmu-mir-5619

Transcription factor: Daxx (Fas death domain-associated protein)
